Organism: Homo sapiens
Source: Human Phenotype Ontology gene annotations

Genes with this phenotype in their diseases (10):
- CTSH (cathepsin H): Narcolepsy type 1 (ORPHA:2073, frequent)
- DNMT1 (DNA methyltransferase 1): autosomal dominant cerebellar ataxia, deafness and narcolepsy (OMIM:604121, 2/4)
- HCRT (hypocretin neuropeptide precursor): narcolepsy 1 (OMIM:161400, 1/1); Narcolepsy type 1 (ORPHA:2073, frequent)
- HLA-DQB1 (major histocompatibility complex, class II, DQ beta 1): Narcolepsy type 1 (ORPHA:2073, frequent)
- HLA-DRB1 (major histocompatibility complex, class II, DR beta 1): Narcolepsy type 1 (ORPHA:2073, frequent)
- MOG (myelin oligodendrocyte glycoprotein): narcolepsy 7 (OMIM:614250, 3/6); Narcolepsy type 1 (ORPHA:2073, frequent)
- P2RY11 (purinergic receptor P2Y11): Narcolepsy type 1 (ORPHA:2073, frequent)
- TNFSF4 (TNF superfamily member 4): Narcolepsy type 1 (ORPHA:2073, frequent)
- TRANK1 (tetratricopeptide repeat and ankyrin repeat containing 1): Kleine-Levin syndrome (ORPHA:33543, occasional)
- ZNF365 (zinc finger protein 365): Narcolepsy type 1 (ORPHA:2073, frequent)

Phenotype: Hypnagogic hallucination
Hypnagogic hallucinations are brief hallucinations that occur when falling asleep.
Identifier: HP:0002519
Synonyms: Hallucinations while falling asleep
Parent terms: is a Sleep related hallucination; is a Abnormal transition from sleep to wakefulness
